Transcriptional activity of SMAD2 SMAD3:SMAD4 heterotrimer
Rattus norvegicus, Reactome, Enrichment Map gene sets

Identifier: 10184691
Note: members projected from human orthologs

Genes (41):
- Atp1b4 (ATPase Na+/K+ transporting family member beta 4)
- Ccnc (cyclin C)
- Ccnk (cyclin K)
- Ccnt1 (cyclin T1)
- Ccnt2 (cyclin T2)
- Cdk8 (cyclin-dependent kinase 8)
- Cdk9 (cyclin-dependent kinase 9)
- E2f4 (E2F transcription factor 4)
- E2f5 (E2F transcription factor 5)
- Furin (furin (paired basic amino acid cleaving enzyme))
- Hdac1 (histone deacetylase 1)
- Mapk1 (mitogen activated protein kinase 1)
- Mapk3 (mitogen activated protein kinase 3)
- Men1 (menin 1)
- Ncor2 (nuclear receptor co-repressor 2)
- Nedd4l (NEDD4 like E3 ubiquitin protein ligase)
- Parp1 (poly (ADP-ribose) polymerase 1)
- Ppm1a (protein phosphatase, Mg2+/Mn2+ dependent, 1A)
- Rbl1 (RB transcriptional corepressor like 1)
- Rnf111 (ring finger protein 111)
- Rps27a (ribosomal protein S27a)
- Ski (Ski proto-oncogene)
- Skil (SKI-like proto-oncogene)
- Smad2 (SMAD family member 2)
- Smad3 (SMAD family member 3)
- Smad4 (SMAD family member 4)
- Smad7 (SMAD family member 7)
- Smurf2 (SMAD specific E3 ubiquitin protein ligase 2)
- Snw1 (SNW domain containing 1)
- Sp1 (Sp1 transcription factor)
- Tfdp1 (transcription factor Dp-1)
- Tfdp2 (transcription factor Dp-2)
- Tgif1 (TGFB-induced factor homeobox 1)
- Tgif2 (TGFB-induced factor homeobox 2)
- Trim33 (tripartite motif-containing 33)
- Ubb (ubiquitin B)
- Ubbl1 (ubiquitin B like 1)
- Ubc (ubiquitin C)
- Ube2d1 (ubiquitin-conjugating enzyme E2D 1)
- Ube2d3 (ubiquitin-conjugating enzyme E2D 3)
- Wwtr1 (WW domain containing transcription regulator 1)
